Organism: Homo sapiens
Source: ChEA3 tissue library, lymphatic
Content: genes co-expressed with the factor in samples of this tissue

Co-expressed genes (300):
B3GALT6, PLEC, FRMD8, TPGS1, ZNF500, NTN3, ABHD16B, MED22, STKLD1, SLC38A10, CACTIN, FOXO3B, RETREG2, ZBTB12, PTDSS2, SLC7A5P2, TAF6L, VMAC, PRDX2P3, LRRC47, SLC66A1, STK11, APC2, UBAP1L, NAGPA,
AMDHD2, FBXL9P, GRIN3B, FSCN2, PHRF1, PLLP, ALOX12, ANKRD61, ZNF787, SPTAN1, TNIP2, MOGS, HIP1R, DHX37, RP11-505K9.3, MORN1, MS4A4E, CHRNG, TEKTIP1, PRRT3, LINGO3, MAPK12, PRSS53, GGN, NPLOC4,
FMNL3, RP11-192H23.4, TRIM65, FP325331.1, ZBTB12BP, SRRM2, P3H1, OGFOD3, SLC38A9, TAOK2, PKN1, ZNF469, PANK4, UNKL, GOLGA3, PHETA1, ZDHHC24, MICAL3, BTBD2, TMPRSS9, INKA1, CLIP2, AC087163.2, WDFY4, PCNX3,
PRAG1, DMWD, SLC52A2, PRR12, PPP1R3D, ZNF837, RABEP2, TMEM250, GPR62, PCDHGB4, CIITA, NCLN, LYL1, RHBDF2, YBX2P1, MGAT5, ABHD17AP5, GJD3, PRRC2B, TNK2, PYCR3, COA7, NOP9, SLC12A9, BCL9L,
CTD-2666L21.2, EEF2, CTD-2146O16.1, CTDP1, ORAI2, AC096921.2, BBS5, ANKMY1, C8orf82, U51561.1, EXOSC6, PNKP, ARL10, ALDH16A1, LARGE2, LRWD1, PABPC1P11, DRD4, TMEM132A, PIAS4, SBF1, GFOD2, AARS2, TBPL2, CHST7,
NPAP1P4, MRI1, PPP1R16B, ANKRD11, RP11-262H14.5, MACF1, LENG8, URB1, C15orf40, ZNRF2P1, OPA3, PFKL, VARS1, HPCAL1, IRAK1, RBM15B, MED25, KMT2D, RP11-444E17.6, NPAP1P6, RP11-216N14.5, AP002381.2, USP22, PPP6R2, CAPN15,
TBC1D24, ARHGEF18, MED16, BICRA, CTB-133G6.1, MAP4K2, BTBD6P1, PGAP6, MBD3, EVA1B, PEX26, MYO18A, MEX3D, PTGES2, WDR27, RNF103-CHMP3, CENPB, ZNF329, GUCD1, RAPGEF1, ATAD3B, ZNF646, FAM53B, RP11-80H5.5, KIF3B,
FGD2, DOHH, MSANTD1, REXO1, RHD, TRIM11, SLC22A20P, DVL2, KLC1, UTRN, KDM4B, AC006486.9, PARP12, LOC440461, RP11-235E17.2, RP4-800G7.3, BRI3P1, DBNL, BTBD18, RP11-12J10.3, UAP1L1, LKAAEAR1, TNFRSF13C, C12orf71, CA15P1,
UPF1, WDR55, TNRC18P1, CORO1B, KIAA2013, FLCN, PCDH8P1, TMEM129, RP11-359E7.3, PDLIM1P1, TLE3, MKNK2, HNRNPA1P49, PRKCE, CUL7, GALNT10, RP1-315G1.1, RP11-958N24.1, RAB43P1, BRSK2, CARNS1, AC000078.5, ZDHHC14, REXO4, CYP26C1,
TSSK5P, SAMD11P1, RP11-478C6.1, PPP1R1AP1, CSNK1G2, RPL31P58, CYBA, RIC8A, OR52P1, STK25, GXYLT1P3, BTBD6, MYO9B, NKPD1, RYKP1, MAP3K12, AP1B1, SIPA1L3, TOR4A, MCCD1, DENND3, THEM6, RP11-144O23.8, BRF1, SLX9,
PLXNA3, RP5-862P8.3, ANTKMT, SCAF1, FAM171A2, TBL2, SMG5, SIDT2, CTA-150C2.20, GRAPL, CTBP1, ADD1, SNX18P25, PPP1R37, CHPF2, BIN1, KRT18P5, PKD1P1, CCDC188, PARP10, LFNG, NFKBIL1, TRAPPC12, ZNF48, ZNF783,
CC2D1B, THAP11, SLC2A6, CMTR1, EGLN2, RP11-15J10.8, GPR45, XXBAC-BPG246D15.9, B4GALT7, RP11-492D6.3, POLRMT, GPSM1, SNX18P9, RP11-520B13.8, SCO1, FLYWCH1, HELZ2, EVI5L, PIGQ, POLR3H, VAV2, DYNC1H1, ZDHHC4P1, GATD1, TEP1

Transcription factor: TIGD5 (tigger transposable element derived 5)
